Disease: primary ciliary dyskinesia 19
Species: Mus musculus
Database: Alliance of Genome Resources disease annotations
Description: A primary ciliary dyskinesia that is characterized by autosomal recessive inheritance with outer and inner dynein arm defect, chronic sinopulmonary infections, asthenospermia, and immotile cilia and has material basis in homozygous mutation in the LRRC6 gene on chromosome 8q24.
Identifier: DOID:0110608
Synonyms: CILD19; DNAAF11-RELATED CONDITION; primary ciliary dyskinesia 19 with or without situs inversus
Parent terms: is a primary ciliary dyskinesia
Evidence codes: IEA electronic annotation; TAS traceable author statement

Associated genes (1):
- Dnaaf11 (dynein axonemal assembly factor 11): implicated via orthology, IEA based on DNAAF11 (Hsa) | implicated, TAS (Dnaaf11<tm1.2Hmd>) PMID:27353389
